Curated Gene Ontology annotations of one organism
Evidence codes: ISS sequence or structural similarity

mitochondrial inner membrane (cellular component, GO:0005743)
- MT-CYB (Cytochrome b): located in, ISS

Organism: Farancia abacura
